# thigmotaxis

Organism: Sus scrofa
Source: Gene Ontology annotations
Aspect: biological process
Evidence codes: IEA electronic annotation

The directed movement of an organism along a spatial gradient of mechanical contact with solid surfaces, typically manifested as a preference for maintaining proximity to walls, edges, or boundaries.

Genes annotated directly (2):
- EP300 (E1A binding protein p300): involved in, IEA
- SCN11A (sodium voltage-gated channel alpha subunit 11): involved in, IEA

Identifier: GO:0001966
Synonyms: taxis in response to touch stimulus
Parent terms: is a behavior
